Organism: Mus musculus
Source: TargetScan Mouse
Method: predicted from conserved seed matches in 3' UTRs; 8mer sites are usually the strongest, then 7mer-m8 and 7mer-A1

Predicted targets whose best site is 7mer-1a (31):
Cnot6l, Sec63, Zfp329, Nav2, Ankrd33b, Mapt, Prkg1, Ikzf2, Vbp1, Abhd13, Zdhhc17, Pura, Cd34, Celf2, Trps1, Pacc1, Tfdp2, Sema3c, Nbea, Pak2, Slc4a4, Klf3, Zfp516, Tmem260, Cacna1b,
Nwd2, Ammecr1l, Prdm2, Nln, Camk2n1, Ppm1d

Predicted targets whose best site is 7mer-m8 (278):
Prodh2, Sestd1, Shank1, Grin2d, Med1, Pnisr, Mxd1, Mcu, Paip1, Pkia, Bmpr2, Dynll2, Rfx7, Slitrk5, Slc24a2, Mpzl1, Ado, Mark2, Ctif, Lhfpl2, Setd1b, Six5, Rhobtb1, Pax9, Tmem230,
Selenov, Fndc5, Son, Rab5b, E2f5, Utp25, Hectd1, Erg28, Gabra1, Mtmr10, Tm9sf3, Hs3st4, Gpc1, Ifitm10, Cenpb, Znrf3, Rhbdl3, Il2, Tanc2, Rchy1, Cggbp1, Dcun1d3, Tbc1d22b, Mad2l2, Cemip2,
Rnf149, Vangl2, Dmxl1, Etl4, Sema6b, Paxbp1, Spcs3, Arhgef12, Uhmk1, Mocs1, Osbpl10, Tmem33, Grin2a, Numbl, Map2k4, Jph4, Aif1l, Bcl7a, Rims1, Dedd, Ephx2, Arrdc3, Ralgapb, Caskin1, Gnai2,
Agps, Rnf183, Egln1, Ptpn3, Elavl3, Kcnb1, Sec14l1, Kbtbd8, Aars1, Cpeb1, Exoc3l2, Ssh3, Pus7, Pcdh1, Cbx6, Entpd7, Arpc4, Wee1, Cntn2, Strbp, Bend4, Hipk2, Zfp46, Sgcb, Nalf1,
Cacnb4, Rab3gap2, Gabbr2, Syt4, Grin2b, Prpf39, Foxb1, Btbd7, Ccnt1, Dolpp1, Gprin2, Nsd1, Has3, Efna5, Tmem64, Yes1, Hsph1, Large1, Rap1b, Dlgap2, Adra2c, Mecom, Chtf8, Gnaq, Myzap,
Camkk2, Heyl, Rc3h2, Dnajc14, Nptn, Fkbp15, Spry4, Szrd1, Mex3a, Cacna1i, Rnf224, Stx6, Baalc, E2f3, Klf12, Calhm5, Bzw1, Antxr2, Mef2a, Dlgap4, Pik3r1, Nucks1, Bace1, Gpd1l, Tmem151b,
Sacs, Klhl28, Rab31, Bsn, Rbfox3, Mvb12b, Elovl2, Plxnc1, Fbrs, Fbxo36, Ubr7, Snx6, Gmfb, Fem1c, Senp1, Fnbp1l, Pik3ip1, Bnip3l, Furin, Sh3rf1, Nufip2, Msi1, Ca7, Dcc, Gpd1,
Srek1, Dyrk2, Cds1, Xylt1, Dnajb5, Rims3, Slain2, Ccdc47, Golm2, Gm527, Krt79, Stk4, Ppp4r1, Ss18l1, Slc48a1, Nrn1, Senp2, Ncoa5, Ildr2, Nfat5, Prep, Zfp108, H3f3b, Ptger4, Cacna1e,
Dgkh, Stxbp5l, Ykt6, Chrm2, Cnot6, Marchf6, Fam171b, Cnot9, Zbtb20, Ppp1r14c, Acat3, Caln1, Syt2, Zdhhc23, Igf2bp1, Igfbpl1, Zbtb44, Egln3, AI661453, Mapk10, Tiam1, Hnrnpu, Hey1, Gchfr, Cldn10,
Eps15, Acadm, Robo1, Nfia, Phf21a, Rpp25l, Lhx4, Ubr2, Map2k6, Myef2, Homer2, Smim14, Nrp1, Plxna4, Zbtb38, Rnf34, Spock1, Cdc23, Nacc2, Shisa6, Pag1, Ank1, Tamalin, Src, Tnrc6b,
Runx2, St8sia4, Zfp148, Lingo2, Srpk1, Lpgat1, N4bp1, Cask, Nr6a1, Erbin, Polr2m, Fmnl2, Pikfyve, Traf4, Syt9, Gse1, Mfap3, Zfp397, Qtman, Ablim3, Lin7a, Kdm3b, Cacfd1, Kmt2a, Gpr39,
Fubp1, Hmgcs1, Gpm6b

Predicted targets whose best site is 8mer (126):
- Ablim1 (actin-binding LIM protein 1)
- Aldoc (aldolase C, fructose-bisphosphate)
- Ankrd52 (ankyrin repeat domain 52)
- Apex2 (apurinic/apyrimidinic endonuclease 2)
- Arap2 (ArfGAP with RhoGAP domain, ankyrin repeat and PH domain 2)
- Atg4b (autophagy related 4B, cysteine peptidase)
- Azin1 (antizyme inhibitor 1)
- Bean1 (brain expressed, associated with Nedd4, 1)
- Cacna1d (calcium channel, voltage-dependent, L type, alpha 1D subunit)
- Cacng2 (calcium channel, voltage-dependent, gamma subunit 2)
- Calml4 (calmodulin-like 4)
- Camsap2 (calmodulin regulated spectrin-associated protein family, member 2)
- Ccp110 (centriolar coiled coil protein 110)
- Cirsr (corepressor of RBPJ and splicing regulator)
- Clasp1 (CLIP associating protein 1)
- Cnih4 (cornichon family AMPA receptor auxiliary protein 4)
- Colgalt2 (collagen beta(1-O)galactosyltransferase 2)
- Creb1 (cAMP responsive element binding protein 1)
- Dcaf10 (DDB1 and CUL4 associated factor 10)
- Dcp2 (decapping mRNA 2)
- Dgki (diacylglycerol kinase, iota)
- Dipk1a (divergent protein kinase domain 1A)
- Dlgap1 (DLG associated protein 1)
- Dlk1 (delta like non-canonical Notch ligand 1)
- Dok4 (docking protein 4)
- Dsc1 (desmocollin 1)
- Dyrk3 (dual-specificity tyrosine phosphorylation regulated kinase 3)
- Eif3j1 (eukaryotic translation initiation factor 3, subunit J1)
- Fam117b (family with sequence similarity 117, member B)
- Fam124a (family with sequence similarity 124, member A)
- Fam135b (family with sequence similarity 135, member B)
- Fam199x (family with sequence similarity 199, X-linked)
- Fkbp9 (FK506 binding protein 9)
- Flrt2 (fibronectin leucine rich transmembrane protein 2)
- Frmd3 (FERM domain containing 3)
- Frs2 (fibroblast growth factor receptor substrate 2)
- Fryl (FRY like transcription coactivator)
- Gabrg3 (gamma-aminobutyric acid type A receptor, subunit gamma 3)
- Gfod1 (glucose-fructose oxidoreductase domain containing 1)
- Gnptab (N-acetylglucosamine-1-phosphate transferase, alpha and beta subunits)
- Gpam (glycerol-3-phosphate acyltransferase, mitochondrial)
- Gpr137c (G protein-coupled receptor 137C)
- Gpr165 (G protein-coupled receptor 165)
- Gpr75 (G protein-coupled receptor 75)
- Grpel2 (GrpE-like 2, mitochondrial)
- Heatr5b (HEAT repeat containing 5B)
- Hnrnpa3 (heterogeneous nuclear ribonucleoprotein A3)
- Hrk (harakiri, BCL2 interacting protein (contains only BH3 domain))
- Hsf2 (heat shock factor 2)
- Ift122 (intraflagellar transport 122)
- Kcnc3 (potassium voltage gated channel, Shaw-related subfamily, member 3)
- Klhl13 (kelch-like 13)
- Klhl38 (kelch-like 38)
- Klhl9 (kelch-like 9)
- Kpna4 (karyopherin subunit alpha 4)
- Krt222 (keratin 222)
- L3mbtl1 (L3MBTL1 histone methyl-lysine binding protein)
- Lhfpl6 (LHFPL tetraspan subfamily member 6)
- Mafg (Maf bZIP transcription factor G)
- Map3k1 (mitogen-activated protein kinase kinase kinase 1)
- Mapk3 (mitogen-activated protein kinase 3)
- Memo1 (mediator of cell motility 1)
- Minar1 (membrane integral NOTCH2 associated receptor 1)
- Mmp16 (matrix metallopeptidase 16)
- Nabp1 (nucleic acid binding protein 1)
- Ndst4 (N-deacetylase/N-sulfotransferase (heparin glucosaminyl) 4)
- Nfatc2ip (nuclear factor of activated T cells, cytoplasmic, calcineurin dependent 2 interacting protein)
- Nhsl2 (NHS like 2)
- Nmnat2 (nicotinamide nucleotide adenylyltransferase 2)
- Nr1i3 (nuclear receptor subfamily 1, group I, member 3)
- Nr3c1 (nuclear receptor subfamily 3, group C, member 1)
- P2rx6 (purinergic receptor P2X, ligand-gated ion channel, 6)
- Parp1 (poly (ADP-ribose) polymerase family, member 1)
- Peli2 (pellino 2)
- Peli3 (pellino 3)
- Perp (PERP, TP53 apoptosis effector)
- Phip (pleckstrin homology domain interacting protein)
- Phtf2 (putative homeodomain transcription factor 2)
- Plcxd3 (phosphatidylinositol-specific phospholipase C, X domain containing 3)
- Plpp3 (phospholipid phosphatase 3)
- Ppp6c (protein phosphatase 6, catalytic subunit)
- Prkce (protein kinase C, epsilon)
- Prr13 (proline rich 13)
- Rasal2 (RAS protein activator like 2)
- Rbms3 (RNA binding motif, single stranded interacting protein)
- Rcan2 (regulator of calcineurin 2)
- Rcbtb2 (regulator of chromosome condensation (RCC1) and BTB (POZ) domain containing protein 2)
- Rgs17 (regulator of G-protein signaling 17)
- Rhou (ras homolog family member U)
- Rps6kb1 (ribosomal protein S6 kinase B1)
- Sbk1 (SH3-binding kinase 1)
- Scn3b (sodium channel, voltage-gated, type III, beta)
- Sdhc (succinate dehydrogenase complex, subunit C, integral membrane protein)
- Sec24c (SEC24 homolog C, COPII coat complex component)
- Shisa7 (shisa family member 7)
- Slc16a14 (solute carrier family 16 (monocarboxylic acid transporters), member 14)
- Smad3 (SMAD family member 3)
- Sox4 (SRY (sex determining region Y)-box 4)
- Spata2 (spermatogenesis associated 2)
- St8sia1 (ST8 alpha-N-acetyl-neuraminide alpha-2,8-sialyltransferase 1)
- Stt3b (STT3, subunit of the oligosaccharyltransferase complex, homolog B (S. cerevisiae))
- Sufu (SUFU negative regulator of hedgehog signaling)
- Tbp (TATA box binding protein)
- Tet3 (tet methylcytosine dioxygenase 3)
- Tfap2b (transcription factor AP-2 beta)
- Timm23 (translocase of inner mitochondrial membrane 23)
- Tlcd5 (TLC domain containing 5)
- Tmc7 (transmembrane channel-like gene family 7)
- Tmem100 (transmembrane protein 100)
- Tmem204 (transmembrane protein 204)
- Tmf1 (TATA element modulatory factor 1)
- Tom1l1 (target of myb1-like 1 (chicken))
- Trib1 (tribbles pseudokinase 1)
- Usp13 (ubiquitin specific peptidase 13 (isopeptidase T-3))
- Usp25 (ubiquitin specific peptidase 25)
- Usp32 (ubiquitin specific peptidase 32)
- Vti1a (vesicle transport through interaction with t-SNAREs 1A)
- Wdr26 (WD repeat domain 26)
- Wnk3 (WNK lysine deficient protein kinase 3)
- Wnt10b (WNT family member 10B)
- Ythdc2 (YTH domain containing 2)
- Zbtb41 (zinc finger and BTB domain containing 41)
- Zdhhc15 (zinc finger, DHHC domain containing 15)
- Zfp609 (zinc finger protein 609)
- Zfp652 (zinc finger protein 652)
- Zfp704 (zinc finger protein 704)

microRNA family: miR-129-3p
